MPC1 (Homo sapiens): relations recorded in curated interaction databases

MPC1 interacts with ACTC1 (IntAct/HPRD) [PMID 16169070]; ASS1 (BioGRID) [PMID 33961781]; GABARAP (IntAct/HPRD) [PMID 16169070]; MAGED1 (IntAct/BioGRID/HPRD) [PMID 16169070]; MAX (BIND) [PMID 12808131]; MPC2 (IntAct/BioGRID) [PMID 32296183, 33961781, 35278701]; MYC (BIND) [PMID 12808131].
MPC1 is in a complex with MPC2 (IntAct) [PMID 14681455, 32403431, 37366179].